# cholinergic urticaria

Organism: Homo sapiens
Source: Harmonizome dataset DISEASES Text-mining Gene-Disease Association Evidence Scores
Set type: disease
Association: gene-disease associations from automated text-mining of biomedical literature
Measurement: association by text-mining

An urticaria induced by sweating. (Human Disease Ontology, DOID_14443)

Genes (13):
RAX2 POLK FLAD1 MED28 LATS2 TPT1 AMBP HRH1 CD63 CYGB KNG1 SERPING1 MS4A2
